# vacuole-isolation membrane contact site

Organism: Macaca mulatta
Source: Gene Ontology annotations
Aspect: cellular component
Evidence codes: IEA electronic annotation

An organelle membrane contact site formed at the junction of the vacuolar membrane and the isolation membrane or phagophore in response to starvation or other stresses, leading to the formation of the autophagosome.

Genes annotated directly (1):
- ATG16L1 (autophagy related 16 like 1): located in, IEA

Identifier: GO:0120095
Synonyms: vacuole-IM contact site; vacuole-phagophore contact site
Parent terms: is a organelle membrane contact site
